Organism: Homo sapiens
Source: ChEA3 tissue library, lymphatic
Content: genes co-expressed with the factor in samples of this tissue

Co-expressed genes (300):
DAZAP1, PTHLH, RPL28, VASP, NAP1L1, RP11-296A16.1, EIF2D, PRMT1, PFN4, FUBP3, UBE2M, IGHV5-51, TMEM255A, MYL2, MTMR14, ANXA11, PLCG1, RPS16, PABPN1L, CNOT3, AMPD1, ACHE, CLASRP, EPO, ADAMDEC1,
FGF16, MAP7D1, DEFB124, TMIGD3, IGLV8-61, INMT-MINDY4, RP11-497J7.2, TH, FRMPD4, TRAV16, RP11-730G20.2, ARPC4-TTLL3, ZNF833P, STX4, RP5-874C20.8, RP11-146E13.5, ASIP, RASGEF1C, S100A6, MIOS, CD81, UNC45B, SPMIP6, ZNF653, TDRD3,
METTL9, RNF130, S100A9, LA16C-60H5.7, EFHB, RP11-578F21.6, HLA-DRB1, DERL3, SLN, FAIM2, SAFB, PPAN, MCF2, PGC, CHD3, CFAP46, SYN1, MYF6, AUP1, INO80B, HFM1, MKX, PTPRA, TJAP1, MTIF3,
IRX6, ACTN2, WASHC3, ANP32B, GLYATL2, MYBPC2, LRRC23, PPP1R3F, RARRES2, RAP1A, PTPRN, ALOX15B, XPNPEP2, PTPN23, LOC102724594, AIMP1, DNAAF11, EBF3, CARMIL3, TRIM63, ARHGAP44, KCNQ4, TRAV8-2, C7, TFAP2E,
SUGP1, PMF1-BGLAP, LXN, CDC16, DYRK4, TLE5, PSD, SF3B2, LDB1, ADGRB3, FCN3, PARP6, BEGAIN, PABPN1, LYG1, OSMR, MAP1LC3C, TRAPPC1, PRDX5, MTA2, ANKZF1, GFAP, PRPH, USP48, CCDC61,
RP11-343C2.11, CAST, SSRP1, TM9SF3, TNNI1, THOP1, CHCHD6, ILKAP, FXYD6-FXYD2, MACO1, CNGB1, SNRPD2, ASB9, SDCBP, TRA2A, TMEM59, E2F5, C3, KDM1B, ZNF202, SFTPA1, CCDC124, HDDC2, PKIG, TNNT2,
SPAG7, TREM2, TRIM9, MSANTD3-TMEFF1, KHDRBS1, CAPZB, RANGAP1, PPP6R1, TEX264, RNF25, MFGE8, PCYT1B, AC007192.4, AC002985.3, CIZ1, FUBP1, ELL3, KCNK2, TFPT, HCN2, ATRIP, ZFP37, ZDHHC7, PRCC, AMPH,
UBTF, SLC4A3, UBE2Q1, GRIK5, NPM2, SPI1, SFTPB, TTC13, ACTR5, RUFY1, ZNF777, RNF220, SH3GL1P3, ATN1, XAB2, RBM34, CCDC154, NRAP, NOS2, CORO2B, SGSM3, ACP5, ZFP69, GEM, FXR2,
INTS8, RNF167, ZNF18, HAUS8, QARS, KAT8, DDX24, MAPKAPK2, FKBP7, ATOX1, AQP11, TRDN, RXFP1, TSLIG2, CIRSR, SLC4A1AP, TCF3, XIRP2, ZNF34, LGALS12, CTD-2369P2.10, SPATA18, MPHOSPH10, SPSB4, GPX4,
EBF4, PIWIL4, PTOV1, MBD1, LRRC24, HS3ST2, RP3-369A17.6, GET3, AKAP8, RBM17, ZBTB17, SEPTIN3, PIF1, THYN1, ATP6V0C, KRI1, PES1, COPS2, GRIP1, ATP5MF-PTCD1, GSTP1, DBH, LMTK3, LGI2, C11orf52,
NMNAT3, HMGN5, DNTTIP1, MRPL47, KLHL30, ENOX1, NOP10, ZNF589, VIP, CHD4, NFKBIE, NCOA5, OVGP1, RNF145, SLC2A5, CNTNAP1, GAL3ST1, BSPRY, CAPRIN2, ZCWPW1, ZNF572, NCAPH2, CDV3, PPP1R35, LIX1L,
FAM219A, SPAG4, TGFB1, SLC29A2, PTPRO, CCDC69, CLU, TOP6BL, OR7E140P, NKD2, PRKCD, TRIM28, MARK4, TNNI2, TNNT1, FRA10AC1, CTB-50L17.10, HPGDS, PTCD3, RANBP9, IFFO1, SLC35D2, RASGRP2, ILDR1, PPIB

Transcription factor: MBD2 (methyl-CpG binding domain protein 2)
